GO term: arginyl-tRNA--protein transferase activity
Species: Arabidopsis thaliana
Database: Gene Ontology annotations
Description: Catalysis of the reaction: an N-terminal L-alpha-aminoacyl-[protein] + L-arginyl-tRNA(Arg) = H+ + N-terminal L-arginyl-L-amino acid-[protein] + tRNA(Arg).
Identifier: GO:0004057
Synonyms: arginyl-tRNA protein transferase activity
Parent terms: is a aminoacyltransferase activity; is a catalytic activity, acting on a protein; is a catalytic activity, acting on a tRNA
Aspect: molecular function
Evidence codes: IBA biological aspect of ancestor; IEA electronic annotation; IMP mutant phenotype

Genes annotated directly (2):
- ATE1: enables, IMP PMID:12366806; IEA; IBA
- ATE2 (arginine-tRNA protein transferase 2): enables, IEA; IBA
